GO term: extrinsic component of postsynaptic membrane
Species: Macaca mulatta
Database: Gene Ontology annotations
Description: The component of the postsynaptic membrane consisting of gene products and protein complexes that are loosely bound to one of its surfaces, but not integrated into the hydrophobic region.
Identifier: GO:0098890
Parent terms: is a extrinsic component of synaptic membrane; part of postsynaptic membrane
Child terms with annotated genes: extrinsic component of postsynaptic specialization membrane (1)
Aspect: cellular component
Evidence codes: IEA electronic annotation

Genes annotated directly (2):
- C1QC (complement C1q C chain): is active in, IEA
- C1QB (complement C1q B chain): is active in, IEA

Further genes annotated to more specific terms (1):
FGF22
